# CSF1R-related brain malformation and osteopetrosis

Organism: Caenorhabditis elegans
Source: Alliance of Genome Resources disease annotations
Evidence codes: IEA electronic annotation

A neuroaxonal dystrophy that has material basis in heterozygous mutations in CSF1R and causes adult-onset leukoencephalopathy with axonal spheroids and pigmented glia, characterized by progressive cognitive and motor impairment and seizures in the fourth to fifth decade of life.

Associated genes (2):
- ver-1 (Protein ver-1): implicated via orthology, IEA based on csf1ra (Dre)
- ver-3 (Tyrosine-protein kinase receptor ver-3): implicated via orthology, IEA based on csf1ra (Dre)

Identifier: DOID:0070343
Synonyms: infantile osteopetrosis and neuronal storage disease; osteopetrosis and infantile neuroaxonal dystrophy; osteoporosis and infantile neuroaxonal dystrophy; prenatal axonal dystrophy and osteopetrosis
Parent terms: is a osteopetrosis; is a neuroaxonal dystrophy
